regulation of calcium ion transmembrane transport via high voltage-gated calcium channel (GO:1902514)
Homo sapiens, miEAA, GO Annotations mature

microRNAs (1):
hsa-miR-21-5p
